Organism: Mus musculus
Source: miEAA, miRWalk GO mature

microRNAs (12):
mmu-let-7b-5p, mmu-miR-136-5p, mmu-miR-15a-5p, mmu-miR-181a-5p, mmu-miR-297a-5p, mmu-miR-301b-3p, mmu-miR-340-5p, mmu-miR-34b-5p, mmu-miR-425-5p, mmu-miR-541-5p, mmu-miR-7b-5p, mmu-miR-9-5p

microRNA set: GO0051225 spindle assembly
